Organism: Homo sapiens
Source: miEAA, NPInter mature

microRNAs (73):
- hsa-miR-103a-2-5p
- hsa-miR-107
- hsa-miR-1179
- hsa-miR-1243
- hsa-miR-1270
- hsa-miR-1282
- hsa-miR-1283
- hsa-miR-129-2-3p
- hsa-miR-143-3p
- hsa-miR-15a-3p
- hsa-miR-15b-3p
- hsa-miR-16-1-3p
- hsa-miR-185-3p
- hsa-miR-186-3p
- hsa-miR-195-3p
- hsa-miR-196b-3p
- hsa-miR-20a-3p
- hsa-miR-217-5p
- hsa-miR-219a-5p
- hsa-miR-221-3p
- hsa-miR-2355-5p
- hsa-miR-30c-2-3p
- hsa-miR-3143
- hsa-miR-3146
- hsa-miR-3171
- hsa-miR-3180-3p
- hsa-miR-32-3p
- hsa-miR-325
- hsa-miR-330-3p
- hsa-miR-33a-3p
- hsa-miR-362-5p
- hsa-miR-379-3p
- hsa-miR-411-3p
- hsa-miR-424-3p
- hsa-miR-4272
- hsa-miR-4282
- hsa-miR-4306
- hsa-miR-4307
- hsa-miR-4310
- hsa-miR-4311
- hsa-miR-4458
- hsa-miR-449c-3p
- hsa-miR-4500
- hsa-miR-451a
- hsa-miR-493-3p
- hsa-miR-495-3p
- hsa-miR-497-3p
- hsa-miR-499a-3p
- hsa-miR-513a-3p
- hsa-miR-520d-3p
- hsa-miR-520g-3p
- hsa-miR-520h
- hsa-miR-524-3p
- hsa-miR-544a
- hsa-miR-545-3p
- hsa-miR-548a-3p
- hsa-miR-548c-3p
- hsa-miR-548e-3p
- hsa-miR-548f-3p
- hsa-miR-548l
- hsa-miR-548m
- hsa-miR-548x-3p
- hsa-miR-561-3p
- hsa-miR-5688
- hsa-miR-573
- hsa-miR-576-3p
- hsa-miR-582-3p
- hsa-miR-586
- hsa-miR-590-3p
- hsa-miR-620
- hsa-miR-628-3p
- hsa-miR-665
- hsa-miR-936

microRNA set: C15orf40
